# Osteoporosis-pseudoglioma syndrome

Organism: Homo sapiens
Source: Enrichr library Rare Diseases AutoRIF ARCHS4 Predictions
Set type: genes associated with a disease
Resource: https://amp.pharm.mssm.edu/geneshot/

Genes (200):
COL6A3, JCAD, APLP2, TJP1, CAVIN1, SPTBN1, TNS3, FLNA, ACTN4, ARHGEF17, FKBP9, LAMC1, DENND2B, ACTN1, CHPF, RAB11FIP5, CTNND1, CCN1, GPC1, SEC61A1, ECE1, LOXL1, CDC42BPB, HEG1, LAMA4,
COL16A1, MAP4, NID2, FLNB, DDR2, RHBDF1, GAS6, NTN4, FNDC3B, ZC3H7B, ABL1, COL6A1, LAPTM4A, ITGB1, FGFR1, CHAD, RCN3, CLIC4, TMTC1, LTBP1, CKAP4, ADAM9, BCAR1, LAMB2, EPAS1,
EVC, SHC1, PTK7, TEAD3, FRAS1, SH3D19, PXDN, COL4A2, CHST3, SLC39A7, NDST1, SASH1, PCOLCE, SFRP4, ITGB5, EFEMP2, MYO1B, GPX8, WWC2, CALU, CRIM1, TSPAN9, PTPRM, COL5A2, EPHB4,
ADAMTS2, AMOTL1, EXT1, PTPRK, MRGPRF, APP, CEMIP2, POFUT2, PLXNB2, EPB41L2, PALLD, CDH11, IRS1, IGFBP4, SELENON, ANXA5, IL13RA1, TTYH3, FBN1, TM9SF3, NFE2L1, ANO6, KIF1C, PRRX1, SLC38A2,
FN1, NID1, COL10A1, CD248, MYL9, ANTXR1, MXRA5, PDGFRB, CNOT12, COL5A1, CD151, NOMO1, LMNA, RRBP1, COL18A1, SNX33, KIF13A, PARVA, LRP1, ATRN, HTRA1, CTHRC1, ANGPTL2, TIMP2, LAMB1,
CCN2, EMILIN1, ADAMTS7, FRMD6, MRC2, MMP14, FSTL1, CLMP, ATP2B4, ADGRA2, GANAB, MMP2, LTBP2, SH3PXD2A, OSMR, SLC12A4, PXDC1, SPARC, KANK2, SEPTIN10, TEAD2, FERMT2, COL12A1, TAGLN, PTPN14,
TPM4, GNG12, VASN, VCL, SH3PXD2B, LOXL2, MFGE8, MPZL1, FKBP10, HDLBP, PLXNA1, UACA, COL3A1, MEPE, CTNNA1, PLOD1, TRAM2, FAM114A1, LOX, FBLN5, COL4A5, CREB3L1, MYOF, IBSP, ZDHHC5,
CDC42EP1, MYO1C, MXRA8, DOCK1, RAI14, COL6A2, NFATC4, EHD2, CALD1, TEAD1, YAP1, LMO7, ITGAV, NAV2, LASP1, NIBAN2, GPR107, SH3BP4, DAG1, SERPINH1, TANC1, PLOD2, TMEM63B, FBLN2, KIRREL1
